Recurrent Chronic Lymphoid Leukemia
Homo sapiens, Harmonizome dataset DisGeNET Gene-Disease Associations

Link: https://www.disgenet.org/browser/0/1/0/C0854802
Set type: disease
Association: gene-disease associations curated from genetic association studies
Measurement: genetic association by data aggregation from genome-wide association and other genetic association studies

Genes (11):
PIK3CD, BCL2, CIT, FCGR3A, KRT20, TP53, NDUFAB1, BTK, IKZF2, CD19, MS4A1
